# MP_ABNORMAL_MAMMARY_GLAND_MORPHOLOGY

Organism: Mus musculus
Source: MSigDB 2026.2.Mm, Mammalian Phenotype Ontology

any structural anomaly of the compound, alveolar and apocrine accessory gland of the skin of mammals that secretes milk

Members (178):
Csn3, Ccr10, Lef1, Sult1a1, Gak, Thrsp, Lep, Ptprf, Hprt1, Fgfr2, Itga2, Adam17, Nrg3, Arhgap5, Cbl, Csf1, Hormad2, Hr, Bhlha15, Il4, Brca2, Erbb3, Hpse, Dop1a, B4galt1,
Agap2, Tnfsf11, Fkbp4, Ddr1, Nrg1, Robo1, Gli3, Kdm5b, Pax3, Mtdh, Slc30a4, Nos2, Inhbb, Elf5, Gal, Pgr, Msx2, Gpat4, Rln1, Fam227b, Bsx, Ttc9, Pxmp2, Lats1, Lif,
Esr1, Stat5a, Gprc6a, Anpep, Il6st, Npy4r, Fnip1, Enpp1, Atp5f1b, Id2, Csf1r, Timp3, Brca1, Plg, Zfp157, Cebpd, Med1, Foxb1, Stat6, Tnfrsf11a, Il13, Olfm1, Egfr, Cd44, Htatip2,
Foxa1, Trim13, Fam120c, Sprn, Bmf, Slc30a2, Wap, Ube3a, Sirt1, Btn1a1, Mfge8, Mir193b, Fancl, Cebpb, Neat1, Mir31, Rxfp1, Kiss1r, Apc, Cited1, Prlr, Lbh, Akt1, Gja1, Ntn1,
Cfap161, Skil, Aebp1, Ahr, Csn2, Trp53, Xdh, Cuzd1, Atg7, Cdkn2c, Edar, Chuk, Esr2, Oxt, Cyp7b1, Sbspon, Tmem237, Fgf10, Neo1, Ar, Il6, Tnfaip3, Frmd3, G2e3, Hoxc6,
Map3k14, Gsn, Areg, Mrtfa, Socs5, Net1, Csn1s1, Trp63, Bcl2l11, Hras, Tgfa, Jchain, Golt1b, Rb1, Ncoa3, Cav1, Lao1, Rnft1, Ccnd1, Plin2, Etv4, Ntrk2, Prl, Tgfb1i1, Lalba,
Igfbp7, Gt(ROSA)26Sor, Lrp4, Sfn, Bdnf, Sirt2, Phb1, Dgat1, Dhx35, Tbx3, Cdh3, Alkbh1, Prokr2, Nme1, Stat5b, Pin1, Slit2, Xiap, Ccne1, Becn1, Ncoa1, Mybl1, Afap1, Crebrf, Fbxw20,
Nxn, Neurl1a, Oas2

Exact source: MP:0000627
